Organism: Bos taurus
Source: Gene Ontology annotations
Aspect: biological process
Evidence codes: IEA electronic annotation

Genes annotated directly (2):
- CCDC40 (coiled-coil domain 40 molecular ruler complex subunit): involved in, IEA
- DNAAF1 (dynein axonemal assembly factor 1): involved in, IEA

Further genes annotated to more specific terms (1):
- NPHP3 (nephrocystin 3)

GO term: determination of digestive tract left/right asymmetry
Determination of the asymmetric location of various parts of the digestive tract with respect to the left and right halves of the organism. The digestive tract is the anatomical structure through which food passes and is processed.
Identifier: GO:0071907
Synonyms: determination of gut left/right asymmetry; determination of left/right asymmetry of the digestive tract
Parent terms: is a determination of left/right symmetry; part of digestive tract development
Child terms with annotated genes: determination of intestine left/right asymmetry (1); determination of stomach left/right asymmetry (1)
